# synapsis (GO:0007129)

Organism: Caenorhabditis elegans
Source: WormEnrichr library GO Biological Process GeneRIF
Set type: genes linked to the term through PubMed papers that mention both

Genes (57):
eff-1, myrf-1, glr-1, rig-3, mig-15, par-1, lin-2, top-2, endu-2, erg-28, chk-2, oig-1, mdf-2, clh-1, crt-1, glit-1, dat-1, nrx-1, hsp-1, wapl-1, clr-1, vab-10, unc-18, bub-3, jnk-1,
puf-8, mdf-1, madd-3, tom-1, aipr-1, lin-4, unc-8, fkb-6, cho-1, capg-1, mir-51, slo-1, cla-1, plk-2, lgc-46, unc-13, unc-23, cdc-25.3, scc-3, sun-1, vps-50, myrf-2, lin-14, eel-1, atg-9,
cmk-1, casy-1, lrk-1, rpm-1, arl-8, smn-1, unc-104
